GO term: membranous septum morphogenesis
Species: Bos taurus
Database: Gene Ontology annotations
Description: The process in which the membranous septum is generated and organized. The membranous septum is the upper part of ventricular septum.
Identifier: GO:0003149
Parent terms: is a anatomical structure morphogenesis; part of ventricular septum morphogenesis
Aspect: biological process
Evidence codes: IEA electronic annotation

Genes annotated directly (3):
- BMP4 (bone morphogenetic protein 4): involved in, IEA
- ID2 (inhibitor of DNA binding 2): involved in, IEA
- NOG (noggin): involved in, IEA
